Organism: Bos taurus
Source: Gene Ontology annotations
Aspect: molecular function
Evidence codes: IBA biological aspect of ancestor; IDA direct assay; IEA electronic annotation; ISS sequence or structural similarity

Genes annotated directly (6):
- ORAI1 (ORAI calcium release-activated calcium modulator 1): enables, IEA
- STIM2 (stromal interaction molecule 2): enables, IEA
- TRPC1 (transient receptor potential cation channel subfamily C member 1): enables, IBA; IEA; ISS
- TRPC3 (transient receptor potential cation channel subfamily C member 3): enables, IBA
- TRPC4 (transient receptor potential cation channel subfamily C member 4): enables, IDA PMID:8947038; IBA
- TRPC7 (transient receptor potential cation channel subfamily C member 7): enables, IBA

Genes annotated directly: enables, IBA; IEA (4):
ORAI3, ORAI2, TRPC2, TRPC6

GO term: store-operated calcium channel activity
A ligand-gated ion channel activity which transports calcium in response to emptying of intracellular calcium stores.
Identifier: GO:0015279
Parent terms: is a calcium channel activity
